peroxisome biogenesis disorder 6B
Xenopus tropicalis, Alliance of Genome Resources disease annotations

A peroxisomal biogenesis disorder that is characterized by the overlapping phenotypes of neonatal adrenoleukodystrophy and infantile Refsum disease and that has material basis in compound heterozygous mutation in the PEX10 gene on chromosome 1p36.

Identifier: DOID:0081435
Synonyms: PBD6B
Parent terms: is a autosomal recessive disease; is a peroxisomal biogenesis disorder
Evidence codes: IEA electronic annotation

Associated genes (1):
- pex10 (peroxisomal biogenesis factor 10): implicated via orthology, IEA based on PEX10 (Hsa)
